Organism: Rattus norvegicus
Source: Rat Genome Database disease ontology annotations
Evidence codes: ISO sequence orthology

Genes annotated directly (1):
- Mfn2 (mitofusin 2): ISO from OMIM; ISO from ClinVar PMID:16714318

Disease: multiple symmetric lipomatosis
A condition characterized by the growth of unencapsulated masses of ADIPOSE TISSUE symmetrically deposited around the neck, shoulders, or other sites around the body.
Identifier: DOID:14116
Synonyms: benign symmetrical lipomatosis; cephalothoracic lipodystrophies; cephalothoracic lipodystrophy; cervical symmetrical lipomatosis; familial benign cervical lipomatosis; Launois-Bensaude's lipomatosis
Parent terms: is a lipomatosis
